REST 21632747 CHIPSEQ MESC MOUSE
Mus musculus (genes given as human orthologs), ChEA3, literature ChIP-seq library

Content: genes bound by the factor in one published ChIP-seq study

Putative targets (1922):
AAAS, AARS2, AASDHPPT, ABAT, ABCA13, ABCB4, ABCB7, ABCC10, ABCC12, ABCC4, ABCD2, ABHD4, ABHD5, ABLIM3, ACAP3, ACBD6, ACCSL, ACOT11, ACSF3, ACSL6, ACTA1, ACTL6B, ACTRT2, ACVR2A, ACVR2B,
ADAM29, ADAM32, ADAMTS16, ADAMTS4, ADAMTSL1, ADARB2, ADCY2, ADCY3, ADCYAP1, ADCYAP1R1, ADGRA1, ADGRA3, ADGRB1, ADGRB3, ADGRD1, ADGRG3, ADM, ADRA1A, ADRA2A, ADRA2C, ADRB3, AFF1, AFF3, AGAP3, AGBL1,
AGO4, AGPAT5, AGTPBP1, AHDC1, AHI1, AIPL1, AJAP1, ALB, ALG14, ALK, ALKBH4, AMER3, AMN, AMN1, AMPD3, AMPH, AMY2B, ANGPT4, ANGPTL3, ANGPTL6, ANGPTL7, ANK1, ANKAR, ANKHD1, ANKK1,
ANKLE2, ANKRD33B, ANKRD34C, ANKRD42, ANKS1B, ANKS6, ANXA4, AP2M1, AP3B2, APAF1, API5, APLP1, APOB, APRT, AQP11, ARAP2, ARAP3, ARC, ARF4, ARFGAP2, ARHGAP11A, ARHGAP22, ARHGAP25, ARHGAP35, ARHGAP42,
ARHGAP5, ARHGEF10L, ARHGEF11, ARHGEF12, ARHGEF16, ARHGEF38, ARID1A, ARID1B, ARK2C, ARL4C, ARL5B, ARL6IP6, ARMC2, ARPC1A, ARRDC4, ASB10, ASGR1, ASIC1, ASIC2, ASNS, ASPG, ASRGL1, ASTE1, ASTN1, ASXL1,
ASXL3, ATF3, ATG9A, ATL1, ATP23, ATP2B2, ATP5MG, ATP6V0A1, ATP6V1B2, ATP6V1E2, ATP6V1H, ATP7B, ATXN7L1, AZIN2, B3GALT1, B3GAT1, B3GLCT, B3GNT2, B3GNT6, B4GALT6, BABAM2, BACE2, BANF2, BARHL1, BARHL2,
BARX2, BASP1, BBX, BCAN, BCAP29, BCAT1, BCKDHB, BCL11B, BCL3, BCO1, BCOR, BDNF, BEGAIN, BEND3, BEST2, BET1, BEX2, BHLHA9, BHLHE23, BICDL1, BICRA, BID, BIK, BLNK, BLOC1S4,
BMAL1, BMPR1B, BOD1L1, BRD1, BRD4, BRINP1, BRINP2, BRINP3, BRSK2, BST1, BSX, BTBD19, BTBD9, BTNL2, BUB3, C1D, C1QA, C1QL2, C2CD3, CABP1, CABP7, CACNA1A, CACNA1D, CACNA1E, CACNA1H,
CACNA1I, CACNA2D2, CACNA2D4, CACNB4, CACNG1, CACNG2, CACNG3, CACNG5, CADM2, CADM3, CADPS, CALB1, CALCB, CALM1, CALM2, CALN1, CAMK2A, CAMK2B, CAMK2N2, CAMTA1, CARMIL1, CARMIL2, CARMIL3, CARTPT, CASC3,
CASD1, CASTOR2, CAVIN2, CBLN1, CBLN2, CBLN3, CBLN4, CCDC13, CCDC158, CCDC33, CCDC50, CCDC60, CCL17, CCL2, CCNA1, CCNB2, CCNC, CCNF, CCNL1, CCNQP1, CD163L1, CD2, CD28, CD300A, CD300E,
CD300LF, CD82, CD86, CDC42EP5, CDC42SE2, CDH13, CDH2, CDH22, CDH26, CDH4, CDH5, CDH6, CDH8, CDK5, CDK5R1, CDK5R2, CDK8, CDKN1C, CDKN2B, CDR2L, CELA2A, CELF2, CELF3, CELF4, CELF6,
CELSR3, CENATAC, CEP164, CEP170, CEP68, CEP70, CES5A, CFP, CHCHD3, CHD5, CHD6, CHGA, CHGB, CHIC1, CHKA, CHL1, CHMP6, CHRD, CHRM2, CHRM3, CHRM4, CHRNA1, CHRNA7, CHRNB4, CHST1,
CHST8, CIAO2A, CIBAR2, CIDEA, CIITA, CIMAP1C, CISD1, CKMT1A, CLIP3, CLK2, CLSTN1, CLSTN2, CLVS1, CMKLR1, CMTR2, CNGA3, CNNM1, CNNM4, CNOT4, CNRIP1, CNTN5, CNTNAP2, CNTNAP4, COL11A2, COL16A1,
COL17A1, COL18A1, COL22A1, COL4A2, COL6A5, COL6A6, COL8A1, COL9A2, COPS2, COPS4, COPS6, COPZ2, COQ5, CORO1C, COX10, CPEB3, CPLX2, CPN1, CPNE4, CPNE9, CPPED1, CPT1B, CPXM1, CPXM2, CPZ,
CRADD, CRELD2, CRH, CRHR1, CRHR2, CRIP2, CRMP1, CRTAC1, CRY1, CRY2, CRYBA2, CSF3R, CSMD3, CSRP1, CSTL1, CTBP1, CTBP2, CTDSPL, CTIF, CTNNB1, CTNNBL1, CTNND2, CTXN2, CUX2, CUZD1,
CXADR, CXCL11, CXXC5, CYB5R4, CYB5R5, CYC1, CYLD, CYP1A2, CYP1B1, CYP26B1, CYP2S1, CYP46A1, CYP51A1, CYRIA, CYYR1, DAB1, DACT3, DAG1, DAO, DAP, DAPK1, DBH, DBNDD2, DBR1, DBX2,
DCHS1, DCSTAMP, DCTN2, DCTN3, DCUN1D4, DCX, DDX18, DDX20, DDX4, DEF6, DENND2A, DEUP1, DGKG, DGKZ, DHDDS, DHRS3, DHRS7, DHX35, DIRAS2, DISP2, DISP3, DLC1, DLG2, DLGAP1, DLGAP2,
DLGAP3, DLGAP4, DLK1, DMRTA2, DMRTB1, DNAAF11, DNAJB5, DNAJC18, DNAJC6, DNM1, DNMT3A, DOK5, DOP1B, DOT1L, DPF2, DPP10, DPP6, DPPA3, DPYD, DPYSL4, DPYSL5, DR1, DRC11, DRD2, DRD3,
DRGX, DSCAM, DSCR8, DTL, DTWD2, DYNC2I2, DYNLL2, DYRK1A, DYRK3, DYSF, DYTN, E2F2, E2F7, EBF1, ECE1, ECEL1, EDIL3, EDN1, EDN2, EEA1, EEF1A2, EFCAB6, EFCAB7, EFNA2, EFNA5,
EFNB3, EFR3A, EGLN3, EGR4, EHD4, EHMT1, EID2, EID3, EIF2AK3, EIF3M, EIPR1, ELAVL2, ELAVL4, ELFN2, ELMO1, EMCN, ENC1, ENHO, ENOX1, ENPP7, ENTREP2, EPC2, EPHA10, EPHA4, EPHA5,
EPHA8, EPHB1, EPM2A, EPS8L1, ERC2, ERCC4, ERCC6, ERG, ESF1, ESRRB, ESS2, ETNK1, ETS1, EVC, EXOC2, EXOC3L1, EXOC4, EXOC6B, EXTL1, EXTL3, EYA2, F12, FABP6, FADS1, FAM114A2,
FAM151A, FAM161A, FAM169BP, FAM170A, FAM184B, FAM20B, FAM78B, FBLL1, FBLN2, FBRSL1, FBXL15, FBXL16, FBXL17, FBXL18, FBXL7, FBXO41, FBXW11, FERD3L, FES, FGD2, FGF14, FGFR4, FGG, FHOD3, FICD,
FIG4, FIS1, FITM2, FLNB, FLRT1, FMN2, FMO4, FNBP1L, FNDC1, FNDC3A, FOSB, FOXA2, FOXB1, FOXE1, FOXG1, FOXI2, FOXK1, FOXL1, FOXN4, FOXO6, FOXP1, FPGT, FRMD4A, FRMD4B, FSTL4,
FSTL5, FUT8, FXYD6, FZD4, G3BP1, GABARAPL2, GABRA2, GABRB3, GABRD, GABRG2, GAD1, GAD2, GAK, GALC, GALNT10, GALNT13, GALNT14, GALNT18, GALNT9, GALR1, GAN, GAPT, GARNL3, GAS2L2, GAS2L3,
GATA2, GBX1, GCC1, GCHFR, GCLC, GDAP1, GDAP1L1, GFI1B, GHITM, GHSR, GIT1, GJA1, GJA10, GJB5, GK2, GLDN, GLI2, GLI3, GLRA1, GLRA2, GLRA3, GLRA4, GLRB, GLT1D1, GNA11,
GNA13, GNA15, GNAO1, GNAS-AS1, GNG4, GNS, GOLGA7B, GOLGB1, GOLM2, GP2, GP5, GPATCH1, GPATCH3, GPHN, GPIHBP1, GPLD1, GPR107, GPR12, GPR139, GPR149, GPR158, GPR26, GPR3, GPR6, GPRC5B,
GPS2, GRAMD1A, GRAMD2B, GRB10, GRIA1, GRID1, GRID2, GRID2IP, GRIK2, GRIK3, GRIK4, GRIK5, GRIN2A, GRIN2C, GRIP1, GRIP2, GRIPAP1, GRM3, GRM4, GRM5, GRPEL1, GSE1, GSG1L, GSTT4, GSX1,
GTF2E1, GTF3A, GTF3C4, GTPBP3, GTPBP8, GTSF1L, GUCY1B2, GUCY2D, GXYLT1, GYG1, H1-4, H6PD, HACD1, HACE1, HAGHL, HAPLN2, HCN1, HCN2, HCN4, HCRT, HDAC4, HEATR1, HERC1, HES1, HES2,
HES3, HHAT, HIPK3, HIVEP3, HK2, HKDC1, HLX, HMGB4, HNF1A, HNF4A, HNF4G, HNRNPA3, HNRNPD, HOMER2, HOPX, HOXC4, HPCA, HPD, HRH2, HRH3, HS3ST2, HSBP1, HSPA4, HSPA9, HTR1A,
HTR1F, HTR3A, HTR5A, HTR6, HTR7, ID3, ID4, IDE, IFNAR2, IFNL2, IFT27, IGDCC4, IGF2BP1, IGFALS, IGFBPL1, IGSF10, IGSF11, IGSF21, IGSF9B, IHH, IL10RB, IL12RB1, IL17RA, IL17RD, IL20RA,
IL27RA, IL34, IL4, INA, INHBB, INSM1, INSYN2A, INSYN2B, IPCEF1, IPMK, IPO13, IPO5, IQCF3, IQCJ-SCHIP1, IQSEC1, IQSEC3, IRAK2, IRF2BP2, IRX2, ISX, ITPRID1, ITSN2, JADE2, JAG2, JAK3,
JAKMIP1, JPH3, JPH4, JRK, KANK4, KATNA1, KAZALD1, KCNA3, KCNA4, KCNAB2, KCNC1, KCNC2, KCNC3, KCND2, KCND3, KCNG1, KCNG4, KCNH3, KCNH6, KCNH7, KCNH8, KCNIP1, KCNJ15, KCNJ3, KCNJ4,
KCNJ5, KCNJ6, KCNK12, KCNK2, KCNK5, KCNK9, KCNMA1, KCNMB2, KCNN2, KCNS2, KCNT1, KCTD5, KDM4A, KDM4C, KDM7A, KHDRBS3, KIF26A, KIF26B, KIF5C, KIFC3, KIZ, KLC1, KLF13, KLF3, KLF5,
KLF6, KLF7, KLHDC7A, KLHDC8A, KLHL26, KLHL29, KLHL3, KLHL32, KLHL42, KLHL7, KLK15, KMT5B, KMT5C, KNCN, KPNB1, KRABD3, KRAS, KRCC1, KREMEN2, KRT10, KRT14, KRT76, KRT86, KTN1, KY,
KYNU, L1CAM, L3MBTL4, LARS2, LCE1B, LCLAT1, LDB1, LDB2, LEMD1, LEMD2, LETM2, LETMD1, LGALS2, LGALS3, LGALS9, LGR5, LGR6, LHFPL3, LHFPL4, LHFPL5, LHX2, LHX4, LHX5, LIG4, LIN28A,
LINGO1, LINGO2, LIPI, LMAN1L, LMO1, LMO4, LONP2, LOXHD1, LOXL4, LPAR3, LPIN1, LRCH2, LRFN2, LRFN3, LRFN5, LRIT2, LRP1, LRP11, LRP3, LRRC15, LRRC23, LRRC27, LRRC38, LRRC4, LRRC4B,
LRRC4C, LRRC61, LRRC9, LRRIQ3, LRRN1, LRRN2, LRRN3, LRRTM3, LRTM2, LSM5, LY6H, LYPD1, LYPD5, LYPD6B, LZTS2, MACROH2A1, MAD1L1, MAFG, MAGEA4, MAGI2, MAMDC2, MAN2B2, MANEAL, MANF, MAP1LC3B,
MAP2K1, MAP2K5, MAP3K7, MAP3K9, MAPK8IP1, MAPK8IP2, MAPKAP1, MAPKAPK5, MAPRE3, MARCKS, MARCO, MAT2B, MATN1, MC3R, MCHR1, MCMBP, MCPH1, MCTP2, MDGA1, MED10, MED11, MED13L, MED27, MEGF11, MEI1,
MEIS3, MELK, METTL13, METTL21A, METTL22, MEX3B, MFAP3, MFNG, MGAT3, MGAT5B, MIAT, MIOS, MIR1249, MIR129-1, MIR129-2, MIR132, MIR137, MIR138-1, MIR139, MIR17, MIR199B, MIR205, MIR208B, MIR212, MIR29A,
MIR30D, MIR346, MIR488, MIR582, MIR592, MIR598, MIR7-2, MIR708, MIR744, MIR802, MIR9-1, MIR9-3, MIRLET7B, MKI67, MKLN1, MKNK1, MKRN1, MLLT1, MMP16, MMP24, MMS22L, MN1, MOB3C, MOBP, MON1B,
MORC3, MOV10, MPG, MPPED1, MPPED2, MRAP2, MRAS, MRGPRE, MRGPRG, MRM1, MRM2, MRPL3, MRPS33, MRPS5, MSI2, MSL1, MSMB, MSMO1, MSRA, MTBP, MTERF4, MTMR3, MTMR9, MTSS2, MTUS1,
MTUS2, MYCN, MYD88, MYH14, MYH3, MYL2, MYLK2, MYO16, MYO18B, MYO1A, MYO1D, MYO3B, MYO5B, MYOD1, MYT1, MYT1L, N4BP1, N4BP3, NAA35, NACAD, NADK, NAGPA, NALF1, NALF2, NANOG,
NAV2, NAV3, NBAS, NCALD, NCAM2, NCKAP5, NCLN, NCS1, NDUFA5, NDUFA8, NDUFB3, NECTIN1, NECTIN2, NEDD4L, NEFH, NEFL, NEFM, NEK11, NEK4, NELL1, NELL2, NEO1, NETO1, NEUROD1, NEUROD2,
NEUROD4, NEUROG3, NF2, NFASC, NFKB1, NFKB2, NGDN, NIBAN2, NKAIN4, NKX2-5, NKX3-2, NLRC5, NLRP6, NME1, NME7, NMNAT2, NMNAT3, NMRAL1, NMS, NMUR2, NOCT, NOS1, NOS3, NOVA1, NOVA2,
NPAS3, NPAS4, NPDC1, NPEPPS, NPHP3, NPM1, NPPA, NPPB, NPTX1, NPTX2, NPTXR, NR1H3, NR2E1, NR2F1, NR2F2, NR4A1, NRCAM, NRG1, NRG2, NRG3, NRSN1, NRXN1, NRXN2, NRXN3, NSF,
NSMCE3, NSUN2, NSUN7, NTM, NTRK2, NTRK3, NTSR2, NUP210, NVL, NWD1, NXPE2, NXPH1, NXPH2, NXPH3, OAF, OBSCN, OFCC1, OGDH, OGDHL, OLFM1, OLFM3, OLFM4, OLFML2A, OLFML3, OLIG3,
OMA1, OMG, ONECUT1, ONECUT2, OPA3, OPCML, OR1D2, ORC5, OS9, OSBP2, OSBPL3, OSBPL7, OTOA, OTOL1, OTOP2, OTOP3, OTOR, OTP, OTUD7A, OTULINL, P4HTM, PABPC1, PACSIN1, PADI4, PAH,
PAPLN, PAPOLA, PARM1, PARP14, PAX2, PAX4, PAX5, PAX8, PAXIP1, PBX3, PCBD1, PCDH1, PCDH15, PCDH17, PCDH8, PCDH9, PCDHA2, PCDHAC1, PCDHB1, PCLO, PCSK1, PCSK2, PDCD1, PDCD6IP, PDE2A,
PDE6C, PDE7B, PDYN, PDZK1IP1, PEBP1, PEDS1, PEG13, PELO, PEX14, PEX5L, PGBD5, PHF12, PHF2, PHF21B, PHYHIPL, PI4K2B, PIAS3, PIGS, PIK3AP1, PIK3C3, PIK3R2, PIK3R5, PIM1, PIP5K1B, PISD,
PITPNM2, PIWIL1, PKDCC, PLA2G6, PLAT, PLCD4, PLCE1, PLCH2, PLCXD3, PLEKHB2, PLEKHF2, PLOD3, PLRG1, PLXNA4, PLXNB2, PMAIP1, PNKD, PNMA2, PNPLA3, PNPLA5, POC1B, PODXL, POLR2B, POMC, POU2F2,
POU3F1, POU3F2, POU4F1, POU4F2, POU4F3, PPARGC1B, PPFIA2, PPIL1, PPM1D, PPM1E, PPM1H, PPM1L, PPP1R13L, PPP1R14C, PPP1R3B, PPP1R9A, PPP2R2B, PPP2R2C, PPP2R3C, PPP2R5C, PPP3CA, PPP3R2, PPP4R4, PPP6C, PRDM11,
PRDM12, PRDM13, PRDM14, PRDM16, PRDM2, PRDX3, PRELID2, PRIMA1, PRKAB1, PRKAR2A, PRKCA, PRKCB, PRKCE, PRKD1, PRKN, PRKRA, PRLR, PRM1, PRMT8, PRND, PROC, PRODH2, PROK2, PROM2, PRR5L,
PRUNE2, PSAPL1, PSD2, PSMB1, PSMB2, PSMD7, PSMF1, PTCH1, PTEN, PTF1A, PTGER3, PTGIS, PTHLH, PTK2B, PTPN1, PTPN11, PTPN20, PTPRD, PTPRN2, PTPRO, PTPRT, PTPRU, PTPRVP, PUDP, PURA,
PUS3, PUS7L, PZP, QPRT, QRFPR, QSOX2, QTRT1, RAB11A, RAB11FIP3, RAB11FIP4, RAB12, RAB34, RAB3D, RAB7A, RABAC1, RABEP2, RAC2, RACK1, RAD23B, RAD51, RAD51C, RAF1, RAMP2, RAP1GAP, RAP2A,
RAPGEF1, RAPGEF2, RASGEF1A, RASGEF1C, RASSF10, RBBP8, RBFA, RBFOX1, RBFOX3, RBM26, RBMXL2, RBMY1A1, RBP7, RBPMS2, RDH8, REEP2, RELL2, RELN, RESP18, REST, RFNG, RFX3, RFX4, RFX8, RFXANK,
RFXAP, RGR, RHBDD1, RHBDL3, RHCG, RHPN2, RIC3, RIMBP2, RIMS2, RIMS3, RIMS4, RIOK2, RIPK3, RIPPLY3, RNF114, RNF125, RNF167, RNF32, RNF41, RNF7, ROBO1, ROPN1, ROPN1L, RORA, RPH3A,
RPIA, RPL10L, RPL11, RPL17, RPL38, RPLP1, RPRML, RPS15A, RPS24, RPS29, RPS6KA1, RPS6KA2, RPS6KC1, RRAGC, RRAGD, RRS1, RSF1, RSU1, RTBDN, RTEL1, RTL6, RTN2, RTN4R, RTN4RL2, RTP1,
RTP3, RUFY1, RUNDC3A, RWDD3, RXFP3, RXRA, RYBP, RYR2, RYR3, S1PR1, S1PR4, SACK1D, SALL3, SAMD4B, SAP30, SAR1A, SATB1, SATB2, SAXO2, SBF2, SBK1, SC5D, SCAMP5, SCAP, SCARB1,
SCARNA17, SCEL, SCG2, SCG3, SCML2, SCN10A, SCN11A, SCN2A, SCN3B, SCN8A, SCNN1G, SCRT1, SCRT2, SDSL, SEC14L1, SEC14L3, SEC14L5, SEC16B, SEC22A, SEC23IP, SEL1L, SELENOK, SEMA3E, SEMA4F, SEMA6A,
SEMA6D, SENP2, SERP2, SERPINA6, SERPINE3, SERPINI2, SESN2, SETD4, SEZ6, SEZ6L2, SF3A3, SFN, SFXN3, SFXN5, SGCD, SGK1, SGSM1, SGTA, SH2B2, SH3BP5L, SH3KBP1, SH3RF3, SHANK2, SHC3, SHCBP1,
SHISA6, SHISA7, SHISA9, SHOX2, SHPRH, SIGLEC5, SIK1, SIK2, SIPA1L1, SIPA1L3, SIX6, SKA1, SKOR1, SKOR2, SLC12A5, SLC12A7, SLC14A1, SLC15A4, SLC16A5, SLC17A6, SLC18A3, SLC19A1, SLC1A1, SLC1A2, SLC1A7,
SLC22A12, SLC22A16, SLC22A23, SLC23A3, SLC24A2, SLC25A21, SLC25A26, SLC25A33, SLC25A35, SLC26A3, SLC26A7, SLC26A9, SLC28A3, SLC29A4, SLC2A9, SLC30A5, SLC31A2, SLC32A1, SLC33A2, SLC35G2, SLC35H1, SLC37A3, SLC39A3, SLC49A4, SLC5A11,
SLC5A5, SLC6A11, SLC6A18, SLC6A5, SLC7A10, SLC7A14, SLC8A2, SLC8A3, SLC9A7, SLC9A9, SLCO2B1, SLF2, SLIT1, SLITRK1, SMAD3, SMARCAL1, SMARCD1, SMARCD3, SMPD3, SMPX, SMYD3, SNAP25, SNCB, SNHG11, SNRK,
SNRPD2, SNTG1, SNX29, SNX33, SOD2, SOD3, SORBS1, SORCS1, SORCS3, SOX1, SOX14, SOX21, SOX4, SP110, SP6, SPACA3, SPATA18, SPATA19, SPATA2, SPATA6, SPC24, SPDEF, SPDL1, SPDYA, SPIC,
SPIRE2, SPNS3, SPON1, SPRED3, SPSB1, SPTLC3, SRCIN1, SRD5A1, SRF, SRGAP3, SRM, SRPK1, SRRM3, SRRM4, SST, ST18, ST3GAL4, ST6GALNAC3, ST6GALNAC5, ST8SIA3, ST8SIA5, STAC, STAMBP, STARD13, STC2,
STK17B, STK32B, STK32C, STK38, STMN2, STMN3, STX17, STX1A, STX2, STXBP4, STXBP6, STYXL1, SUCLA2, SUCLG1, SUCNR1, SUDS3, SUGP2, SULF2, SULT4A1, SUPT16H, SUPV3L1, SV2B, SYCP2, SYN2, SYNDIG1,
SYNDIG1L, SYP, SYPL2, SYT1, SYT14, SYT17, SYT2, SYT3, SYT4, SYT6, SYT7, SYT9, TAC4, TACR1, TADA1, TAF1B, TAF4, TAFA2, TAFA5, TAOK2, TAOK3, TAS1R3, TBC1D15, TBC1D2, TBC1D21,
TBC1D22A, TBC1D30, TBC1D5, TBCD, TBKBP1, TBL1XR1, TBX15, TBX19, TBX20, TBX21, TBXAS1, TCEA3, TCERG1L, TCF19, TCF23, TCF4, TCL1A, TDH, TDRD6, TECPR2, TENM2, TENT4A, TENT4B, TENT5C, TENT5D,
TERF2IP, TEX101, TEX264, TGM4, THOC5, THY1, TIAL1, TIPE3, TJP1, TLCD3B, TLE3, TLL1, TLL2, TLR4, TLR9, TM4SF1, TM9SF3, TMC1, TMCC1, TMED9, TMEFF1, TMEM106A, TMEM115, TMEM121, TMEM121B,
TMEM126B, TMEM128, TMEM131, TMEM132B, TMEM132C, TMEM132D, TMEM132E, TMEM145, TMEM150C, TMEM151B, TMEM154, TMEM163, TMEM174, TMEM179, TMEM18, TMEM198, TMEM200C, TMEM220, TMEM229A, TMEM229B, TMEM232, TMEM233, TMEM255B, TMEM41A, TMEM43,
TMEM63C, TMEM65, TMEM86B, TMOD4, TMPO, TMPRSS13, TNC, TNFRSF11A, TNNI3K, TNR, TNS3, TOM1L1, TOP1, TOR1B, TOR2A, TOX3, TPCN1, TPH1, TPK1, TPPP, TPRA1, TRAF1, TRAF3IP2, TRANK1, TRAPPC9,
TRARG1, TRERF1, TRIM17, TRIM26, TRIM31, TRIM32, TRIM33, TRIM44, TRIM56, TRIM62, TRIM67, TRIM9, TRIO, TRIP12, TRMT61A, TRPC3, TRPC4AP, TRPC7, TRPM3, TRPV1, TSEN15, TSEN54, TSN, TSPAN33, TSPAN9,
TTC22, TTC39B, TTC7B, TTC9B, TTI1, TTL, TUBA1C, TUBB3, TUBGCP4, TULP4, TUSC2, TUSC3, TWIST2, TYR, U2AF1, UBE2E1, UBE2Q1, UBE2QL1, UBL4B, UBR2, UBR5, UBTD2, UBXN10, UCK2, UCN,
UMODL1, UNC45B, UNC5A, UNC5CL, UNC5D, UNC79, UNC80, UQCC1, USE1, USH1C, USP1, USP30, USP31, USP42, USP47, USP7, UTP25, UTRN, VAMP3, VAT1L, VAV2, VGF, VIP, VIPR2, VMA22,
VPS13A, VPS13C, VPS33A, VPS37B, VRK1, VRK3, VSTM2B, VSTM2L, VTN, VWA5B1, VWC2L, WARS2, WASF1, WASF2, WASF3, WBP2NL, WDR1, WDR11, WDR17, WDR59, WDR62, WDR7, WNK1, WNT2B, WNT3A,
WNT7B, WRN, WSCD1, WWTR1, XAB2, XIRP2, XKR4, XKR7, XPO7, XYLT1, YAF2, YIF1A, YIPF5, YJU2, YPEL5, YWHAH, YY1, ZBTB49, ZC3H10, ZC3H12A, ZC3H13, ZC3H3, ZCCHC14, ZCCHC7, ZDHHC22,
ZFAND2A, ZFAT, ZFP2, ZFP64, ZFP90, ZFPM1, ZFYVE1, ZFYVE19, ZIC4, ZKSCAN2, ZMAT3, ZMIZ1, ZMYM4, ZMYND11, ZMYND8, ZNF292, ZNF638, ZNHIT3, ZRANB2, ZSWIM5, ZSWIM6, ZXDC
